# negative regulation of T cell mediated cytotoxicity

Organism: Macaca mulatta
Source: Gene Ontology annotations
Aspect: biological process
Evidence codes: IBA biological aspect of ancestor; IEA electronic annotation; ISS sequence or structural similarity

Any process that stops, prevents, or reduces the rate of T cell mediated cytotoxicity.

Genes annotated directly (4):
- KLRC1 (killer cell lectin like receptor C1): involved in, IBA; ISS
- KLRD1 (killer cell lectin like receptor D1): involved in, IEA; ISS
- LILRB1 (leukocyte immunoglobulin like receptor B1): involved in, ISS
- PTPRC (protein tyrosine phosphatase receptor type C): involved in, IEA

Further genes annotated to more specific terms (1):
NCKAP1L

Identifier: GO:0001915
Synonyms: down regulation of T cell mediated cytotoxicity; down-regulation of T cell mediated cytotoxicity; downregulation of T cell mediated cytotoxicity; negative regulation of T cell mediated apoptosis; negative regulation of T cell mediated cell death; negative regulation of T cell mediated cell killing
Parent terms: is a negative regulation of leukocyte mediated cytotoxicity; is a regulation of T cell mediated cytotoxicity; is a negative regulation of T cell mediated immunity
Regulates: negatively regulates T cell mediated cytotoxicity
Child terms with annotated genes: negative regulation of cytotoxic T cell degranulation (1)
